# tissue regeneration

Organism: Homo sapiens
Source: miEAA, miRPathDB GO Biological process mature

microRNAs (13):
- hsa-miR-576-5p
- hsa-miR-133a-3p
- hsa-miR-184
- hsa-miR-98-5p
- hsa-miR-101-3p
- hsa-miR-572
- hsa-miR-145-5p
- hsa-miR-200a-3p
- hsa-miR-429
- hsa-miR-199a-3p
- hsa-miR-200b-3p
- hsa-miR-148a-3p
- hsa-miR-126-3p
